microRNA set: GO0033026 negative regulation of mast cell apoptotic process
Species: Mus musculus
Database: miEAA, miRWalk GO mature

microRNAs (5):
- mmu-miR-24-3p
- mmu-miR-26a-5p
- mmu-miR-324-3p
- mmu-miR-34b-5p
- mmu-miR-466h-5p
